cysteine biosynthetic process (GO:0019344)
Caenorhabditis elegans, WormEnrichr library GO Biological Process AutoRIF Predicted zscore

Set type: genes predicted for the term from their co-expression with genes already linked to it

Genes (200):
aakg-4, aat-5, abts-3, acr-5, aexr-3, amt-3, apt-9, arcp-1, avr-15, B0546.3, C04E6.7, C18F10.2, C32F10.4, C44H9.5, cab-1, camt-1, cest-26, cha-1, ckr-2, clh-2, coel-1, cpna-5, daf-37, daf-4, daf-5,
daf-7, dct-15, dgk-5, DH11.5, dkf-2, dmsr-1, dmsr-6, dmsr-8, dop-2, dop-5, eat-4, egl-10, egl-21, egl-4, egl-8, exp-2, F10E7.9, F19C6.3, F20A1.4, F20D6.8, F21D12.3, F28C1.3, F32B5.6, F32B5.7, F37A8.5,
F46G10.2, F47B8.2, F47B8.3, F54C9.7, F54G2.1, F57C7.4, fbxa-24, fbxl-1, flp-1, flp-15, flp-19, flp-7, flp-9, frm-10, frpr-5, gar-2, gbb-2, glb-24, glb-25, glc-3, gpa-3, gpa-7, gpcp-1, gpr-158, hil-1,
ida-1, ilcr-1, jip-1, jnk-1, K02A6.3, K02F2.5, K05F1.6, K09E4.4, kcc-2, kcnl-1, kcnl-3, kin-1, klp-4, klu-2, kvs-2, kvs-3, lgc-39, lgc-56, lin-59, lpr-2, M01H9.3, M02E1.1, M03C11.1, mak-1, marc-5,
mdl-1, mec-18, mef-2, mfsd-6, mgl-2, mgl-3, mnk-1, msa-1, nadk-1, nca-2, ncx-4, nep-11, nhr-120, nhr-138, nhr-157, nhr-274, nhr-4, nhr-6, nhr-88, nlp-1, nlp-13, nlp-14, nlp-8, nlp-99, npr-16,
npr-2, npr-28, nrsn-1, nrx-1, olrn-1, pde-1, pde-3, pde-4, pdf-1, pdf-2, pdfr-1, pef-1, pghm-1, plc-1, pll-1, prhg-1, prk-1, ptl-1, qui-1, R02F11.2, R05G6.10, R11F4.1, R13H4.5, R13H7.2, rbf-1,
sbt-1, scd-2, scrm-1, seb-3, shk-1, shl-1, sipa-1, slo-2, snt-4, srsy-2, sul-2, T01E8.1, T04C9.1, T07F12.4, T09B9.3, T10C6.15, T12A7.2, T28B11.1, T28D6.5, tax-6, tbc-8, tent-5, tig-2, tmem-132, tom-1,
tps-1, trk-1, trp-2, twk-7, tyra-3, ubc-8, unc-103, unc-108, unc-13, unc-14, unc-16, unc-2, unc-79, unk-1, W05F2.7, xbx-5, Y43F8C.3, Y44A6C.1, Y54G2A.26, Y71G10AR.4, ZC443.4, ZC581.9, zig-5, ZK1307.7, ztf-17
